mitochondrial DNA replication (GO:0006264)
Homo sapiens, miEAA, GO Annotations indirect mature

microRNAs (99):
- hsa-miR-4458
- hsa-miR-215-5p
- hsa-miR-3178
- hsa-miR-3927-3p
- hsa-miR-939-3p
- hsa-miR-18b-3p
- hsa-miR-17-5p
- hsa-miR-7111-3p
- hsa-let-7g-5p
- hsa-miR-98-5p
- hsa-miR-379-5p
- hsa-miR-766-3p
- hsa-miR-4684-5p
- hsa-miR-92a-3p
- hsa-let-7d-5p
- hsa-miR-505-3p
- hsa-miR-183-5p
- hsa-miR-26b-5p
- hsa-miR-661
- hsa-miR-4284
- hsa-miR-4290
- hsa-miR-7703
- hsa-miR-202-3p
- hsa-miR-6840-3p
- hsa-miR-7154-3p
- hsa-miR-4267
- hsa-miR-4778-3p
- hsa-miR-3613-3p
- hsa-miR-6831-5p
- hsa-miR-18a-3p
- hsa-miR-4747-3p
- hsa-miR-6807-5p
- hsa-miR-6729-5p
- hsa-miR-3667-3p
- hsa-let-7a-5p
- hsa-let-7e-5p
- hsa-miR-4649-5p
- hsa-let-7b-5p
- hsa-miR-765
- hsa-miR-16-5p
- hsa-miR-548an
- hsa-miR-221-3p
- hsa-miR-508-5p
- hsa-miR-4486
- hsa-miR-615-3p
- hsa-miR-6512-3p
- hsa-miR-766-5p
- hsa-miR-7855-5p
- hsa-miR-3928-5p
- hsa-miR-1295a
- hsa-miR-296-3p
- hsa-miR-6888-5p
- hsa-miR-3157-3p
- hsa-miR-3929
- hsa-miR-1-3p
- hsa-miR-4638-5p
- hsa-let-7c-5p
- hsa-miR-6806-3p
- hsa-miR-6881-3p
- hsa-miR-6734-3p
- hsa-miR-7159-5p
- hsa-miR-485-5p
- hsa-miR-5704
- hsa-miR-4443
- hsa-miR-548c-3p
- hsa-miR-192-5p
- hsa-miR-4717-3p
- hsa-miR-6499-5p
- hsa-miR-676-5p
- hsa-miR-6780a-3p
- hsa-miR-15a-5p
- hsa-miR-7160-5p
- hsa-miR-7977
- hsa-miR-874-5p
- hsa-miR-3065-5p
- hsa-miR-103a-3p
- hsa-miR-4793-3p
- hsa-miR-4710
- hsa-miR-6741-3p
- hsa-miR-6515-5p
- hsa-miR-6863
- hsa-miR-4478
- hsa-miR-421
- hsa-miR-484
- hsa-miR-24-3p
- hsa-miR-877-3p
- hsa-miR-127-5p
- hsa-miR-1199-3p
- hsa-miR-6884-5p
- hsa-miR-7162-3p
- hsa-let-7f-5p
- hsa-miR-4500
- hsa-miR-6894-5p
- hsa-miR-6720-5p
- hsa-miR-142-3p
- hsa-miR-665
- hsa-miR-6849-3p
- hsa-let-7i-5p
- hsa-miR-3529-5p
